# Robinow syndrome

Organism: Homo sapiens
Source: GenCC gene-disease validity submissions

Genes (1):
- DVL2 (dishevelled segment polarity protein 2): moderate (autosomal dominant, PanelApp Australia) PMID:30521570 PMID:33599851

Identifier: MONDO:0019978
